Gene set: VORAPAXAR
Species: Homo sapiens
Database: Harmonizome dataset DGIdb Drug Targets 2026
Description: A carbamate ester that is the ethyl ester of [(1R,3aR,4aR,6R,8aR,9S,9aS)-9-{(E)-2-[5-(3-fluorophenyl)pyridin-2-yl]ethynyl}-1-methyl-3-oxododecahydronaphtho[2,3-c]furan-6-yl]carbamic acid. A protease-activated receptor-1 antagonist used (as its sulfate salt) for the reduction of thrombotic cardiovascular events in patients with a history of myocardial infarction (MI) or with peripheral arterial disease. It has been shown to reduce the rate of a combined endpoint of cardiovascular death, MI, stroke and urgent coronary revascularisation. (Chemical Entities of Biological Interest Ontology, CHEBI_82702)
Link: https://dgidb.org/results?searchType=drug&searchTerms=VORAPAXAR
Set type: drug
Association: protein-drug associations by data aggregation and curation
Measurement: association by data aggregation

Genes (3):
F2RL2, F2R, F2RL3
